malignant pleural mesothelioma
Danio rerio, Alliance of Genome Resources disease annotations

A pleural cancer that has material basis in mesothelium cells.

Identifier: DOID:7474
Synonyms: malignant mesothelioma of pleura
Parent terms: is a respiratory system cancer; is a malignant mesothelioma; is a pleural cancer
Evidence codes: IEA electronic annotation

Associated genes (17):
- bap1 (BRCA1 associated deubiquitinase 1): marker via orthology, IEA based on BAP1 (Hsa)
- chrna7a (cholinergic receptor nicotinic alpha 7 subunit): implicated via orthology, IEA based on CHRNA7 (Hsa)
- emx2 (empty spiracles homeobox 2): marker via orthology, IEA based on EMX2 (Hsa)
- ezh2 (enhancer of zeste 2 polycomb repressive complex 2 subunit): marker via orthology, IEA based on EZH2 (Hsa)
- fmr1 (fragile X messenger ribonucleoprotein 1): implicated via orthology, IEA based on Fmr1 (Dme)
- fxr2 (FMR1 autosomal homolog 2): implicated via orthology, IEA based on Fmr1 (Dme)
- il7r (interleukin 7 receptor): marker via orthology, IEA based on IL7R (Hsa)
- kdm6a (lysine demethylase 6A): marker via orthology, IEA based on KDM6A (Hsa)
- kdm6al (lysine (K)-specific demethylase 6A, like): marker via orthology, IEA based on KDM6A (Hsa)
- mir200b (microRNA 200b): marker via orthology, IEA based on MIR200B (Hsa)
- mlh1 (mutL homolog 1, colon cancer, nonpolyposis type 2 (E. coli)): marker via orthology, IEA based on MLH1 (Hsa)
- ncoa2 (nuclear receptor coactivator 2): marker via orthology, IEA based on NCOA2 (Hsa)
- nf2a (NF2, moesin-ezrin-radixin like (MERLIN) tumor suppressor a): implicated via orthology, IEA based on NF2 (Hsa)
- nf2b (NF2, moesin-ezrin-radixin like (MERLIN) tumor suppressor b): implicated via orthology, IEA based on NF2 (Hsa)
- setd2 (SET domain containing 2, histone lysine methyltransferase): implicated via orthology, IEA based on SETD2 (Hsa) | marker via orthology, IEA based on SETD2 (Hsa)
- slc7a5 (solute carrier family 7 member 5): marker via orthology, IEA based on SLC7A5 (Hsa)
- smo (smoothened, frizzled class receptor): marker via orthology, IEA based on SMO (Hsa)
